Organism: Danio rerio
Source: FishEnrichr library GO Biological Process GeneRIF
Set type: genes linked to the term through PubMed papers that mention both

Genes (13):
- klf7a (KLF transcription factor 7a)
- pcdh19 (protocadherin 19)
- rxfp3.2b (relaxin family peptide receptor 3.2b)
- cdh6 (cadherin 6)
- shha (sonic hedgehog signaling molecule a)
- isl1a (ISL LIM homeobox 1a)
- lhx5 (LIM homeobox 5)
- klf6a (KLF transcription factor 6a)
- wnt3 (wingless-type MMTV integration site family, member 3)
- arxa (aristaless related homeobox a)
- pcdh17 (protocadherin 17)
- pax6a (paired box 6a)
- tcf7l2 (transcription factor 7 like 2)

Set: thalamus development (GO:0021794)
